# purine nucleotide uniporter activity

Organism: Sus scrofa
Source: Gene Ontology annotations
Aspect: molecular function
Evidence codes: IEA electronic annotation

Catalysis of the active transport of purine nucleotides across a membrane by a mechanism involving conformational change, where energy for active transport is derived from membrane potential if the solute is charged.

Genes annotated directly (1):
- SLC17A9 (solute carrier family 17 member 9): enables, IEA

Identifier: GO:0160042
Parent terms: is a purine nucleotide transmembrane transporter activity; is a membrane potential driven uniporter activity
